Organism: Homo sapiens
Source: Harmonizome dataset DisGeNET Gene-Disease Associations
Set type: disease
Association: gene-disease associations curated from genetic association studies
Measurement: genetic association by data aggregation from genome-wide association and other genetic association studies

Genes (392):
ABCB1, ABCC4, ACAD8, ACE, ACHE, ACKR3, ACSBG1, ADA, ADCY1, ADIPOQ, ADORA2A, ADORA2B, ADRA1A, ADRA2A, ADRA2B, AFG2A, AGA, AGER, AHSG, AIF1, AKAP13, AKR1B1, ALCAM, ANK1, ANO1,
APLN, APOL2, AQP1, AQP3, AQP6, AQP8, ARSA, ATG16L1, BCL2, BCLAF1, BDNF, BEST1, BIRC2, BRS3, C1QL1, C3, CAD, CADM1, CALCA, CALCR, CAMP, CASP3, CASR, CAT, CBLIF,
CBS, CCK, CCL11, CCL16, CCR9, CD14, CD68, CD80, CDAN1, CDC42, CDH1, CDKN3, CEACAM6, CELA3A, CFL1, CFP, CGA, CHGA, CHRNA5, CLCN5, CLDN1, CLDN2, CLDN7, CLEC11A, CNR1,
CNR2, COL18A1, COMT, COPE, CRH, CRHBP, CRHR1, CRHR2, CRP, CSF2RA, CT83, CTSB, CTSL, CTSS, CX3CR1, CXCL11, CXCL12, CXCL8, CXCR3, CXCR4, CXCR6, CYP2B6, CYP4F3, DECR1, DKK1,
DLG5, DMBT1, DMD, EBI3, EDNRA, EGR1, EHMT1, ENDOU, EPHB2, ESR1, ESR2, ETFA, EXOSC6, EZR, F2, F2R, F2RL1, F2RL3, FAAH, FABP4, FAP, FATE1, FCRL3, FDXR, FGF19,
FGFR4, FLVCR1, FOXP3, FUS, FYN, FZD4, GATA3, GCG, GDE1, GDNF, GFRA3, GHSR, GJA1, GJB2, GLB1, GLI1, GLP1R, GLUL, GNB3, GNRH1, GORASP1, GOT2, GPBAR1, GPR151, GPR42,
GPRC6A, GRIA1, GRIN2A, GRIN2B, GRM7, GSDMB, GUCY2C, HAVCR2, HDAC4, HGD, HIF1A, HLA-B, HLA-DRB1, HMGB1, HP, HSD11B1, HSD11B2, HSPA14, HSPD1, HTR1B, HTR2A, HTR2B, HTR3A, HTR3E, HTR4,
HTR7, IFNG, IKBKG, IL10, IL13, IL17A, IL18, IL18R1, IL1A, IL1B, IL1RN, IL2, IL23A, IL23R, IL2RA, IL34, IL4, IL6, IL9, ING1, IRGM, ISG20, ITGAX, ITM2B, KALRN,
KCNQ4, KCNQ5, KIF22, KIR2DL5A, KIR2DL5B, KIR2DS1, KIR2DS5, KIR3DS1, KIT, KITLG, KLB, KRT20, KRT8, LANCL2, LCN2, LCT, LGR6, LINC02210-CRHR1, LOC102724560, LPAR2, LPAR3, LRP5, LTO1, MAGEC2, MAGI2,
MAP1LC3B, MAST3, MBL2, MCM6, MIF, MLH1, MLXIPL, MME, MMP2, MMP9, MOK, MOS, MPO, MRGPRX1, MRGPRX2, MRGPRX3, MRGPRX4, MS4A1, MSI1, MST1, MT-CO2, MTHFR, MUC1, MYLK, MYLK2,
MYLK3, NAPSA, NCF2, NELL1, NEUROG3, NFKBIA, NGF, NHERF1, NKX2-3, NLRP3, NLRP6, NLRX1, NMS, NOD2, NOS1, NOS2, NOS3, NPR3, NPY, NR1I2, NR3C1, NSFL1C, NUDT15, NXPH1, OCLN,
OPN1SW, OPRK1, OR2AG1, OXER1, OXT, OXTR, P2RY1, P2RY2, PACC1, PDIA3, PELI1, PEPD, PER2, PIEZO2, PIK3CA, PIK3CB, PIK3CD, PIK3CG, PKM, PLEK, PLK2, POMC, PON1, PRDM6, PRDX1,
PRKCD, PROK2, PRSS1, PRSS3, PRTN3, PTGS2, PTPN2, PTPN22, PYY, RAC2, RAN, RARRES2, RBM45, RELA, REM1, RET, RNF183, RPSA, RUNX3, S100A10, S100A8, S100A9, SCG3, SCN5A, SCT,
SERPINA1, SETD2, SI, SIRPA, SIRT1, SLC11A1, SLC25A3, SLC26A2, SLC52A1, SLC52A2, SLC5A7, SLC6A2, SLC6A4, SLC9A1, SNRPB, SOD1, SST, SSTR4, SSX2IP, ST14, STAT6, STH, SUMF2, SYNM, SYT1,
TAC1, TBC1D9, TBX21, TESK1, TFF3, TFRC, TG, TGFB1, TGFBR2, TH, THOP1, TLR2, TLR4, TLR5, TLR9, TNF, TNFRSF17, TNFRSF1B, TNFRSF25, TNFSF13B, TNFSF15, TPH1, TPH2, TPMT, TPSAB1,
TRAF3IP2, TREM1, TRPA1, TRPV1, TRPV4, TST, TUG1, UBD, VCL, VEGFA, VIP, WNK1, WNT1, XBP1, XDH, XIAP, ZGLP1

Gene list: Irritable Bowel Syndrome
A disorder with chronic or recurrent colonic symptoms without a clearcut etiology. This condition is characterized by chronic or recurrent ABDOMINAL PAIN, bloating, MUCUS in FECES, and an erratic disturbance of DEFECATION.. A syndrome that is a functional bowel disorder characterized by chronic abdominal pain, discomfort, bloating, and alteration of bowel habits in the absence of any detectable organic cause. (Experimental Factor Ontology, EFO_0000555)
Link: https://www.disgenet.org/browser/0/1/0/C0022104
